Compound: PIKfyve-IN-4
Species: Homo sapiens
Database: Probes & Drugs

Targets (7):
- MKNK2 (MAPK interacting serine/threonine kinase 2): cellular pActivity 5.66
- PIP4K2C (phosphatidylinositol-5-phosphate 4-kinase type 2 gamma): cellular pActivity 6.7
- PIP5K1B (phosphatidylinositol-4-phosphate 5-kinase type 1 beta): cellular pActivity 5.72
- PIKFYVE (phosphoinositide kinase, FYVE-type zinc finger containing): biochemical pActivity 9.22; cellular pActivity 9.46
- CDK10 (cyclin dependent kinase 10): cellular pActivity 5.77
- MYLK4 (myosin light chain kinase family member 4): cellular pActivity 5.52
- PRKX (protein kinase cAMP-dependent X-linked catalytic subunit): cellular pActivity 5.5
